# Pentamidine

Organism: Homo sapiens
Source: Harmonizome dataset HMDB Metabolites of Enzymes
Set type: metabolite
Association: protein-metabolite associations by manual literature curation
Measurement: association by literature curation

A diether compound consisting of pentane-1,5-diol with both hydroxyls bearing 4-amidinophenyl groups. (Chemical Entities of Biological Interest Ontology, CHEBI_45081)

Genes (9):
- CYP1A1 (cytochrome P450 family 1 subfamily A member 1)
- CYP1A2 (cytochrome P450 family 1 subfamily A member 2)
- CYP2C19 (cytochrome P450 family 2 subfamily C member 19)
- CYP2C8 (cytochrome P450 family 2 subfamily C member 8)
- CYP2D6 (cytochrome P450 family 2 subfamily D member 6 (gene/pseudogene))
- CYP3A4 (cytochrome P450 family 3 subfamily A member 4)
- CYP3A5 (cytochrome P450 family 3 subfamily A member 5)
- CYP4A11 (cytochrome P450 family 4 subfamily A member 11)
- TRDMT1 (tRNA aspartic acid methyltransferase 1)

Link: http://www.hmdb.ca/metabolites/HMDB14876
